familial partial lipodystrophy type 1
Rattus norvegicus, Rat Genome Database disease ontology annotations

A familial partial lipodystrophy characterized by loss of adipose tissue that is confined to the extremities with normal or increased fat in other areas of the body.

Identifier: DOID:0070207
Synonyms: familial partial lipodystrophy, Kobberling type; familial partial lipodystrophy, Köbberling type; FPLD1
Parent terms: is a familial partial lipodystrophy
Evidence codes: ISO sequence orthology

Genes annotated directly (1):
- Notch3 (notch receptor 3): ISO from ClinVar; ISO from OMIM
